GO term: regulation of apoptosis involved in tissue homeostasis
Species: Danio rerio
Database: Gene Ontology annotations
Description: Any process that modulates the occurrence or rate of cell death by apoptosis that results in the maintenance of the steady-state number of cells within a tissue.
Identifier: GO:0060785
Parent terms: is a regulation of apoptotic process; part of homeostasis of number of cells within a tissue
Aspect: biological process
Evidence codes: IMP mutant phenotype

Genes annotated directly (2):
- ift88 (intraflagellar transport 88 homolog): acts upstream of or within, IMP PMID:22485131
- septin2 (septin 2): acts upstream of or within, IMP PMID:35460543
